Gene set: PMC3766266-1476-4598-12-70-S2.xlsx-McArdleWilzén 14 Up-Gene ID
Species: Homo sapiens
Database: Enrichr library Rummagene signatures
Study: PMC3766266
Set type: gene sets mined from supplementary tables of open-access papers
Resource: https://rummagene.com/

Labelled up (948):
TGOLN2 LAPTM4A PRRG1 TMEM47 SREK1 ARHGAP5 COPZ2 GCLM SH3BP5 C1R ASAP2 RMDN1 IRF9 MICALL2 CTNNA1 ERP44 TIGAR CALU ASPA PALMD TOGARAM1 IFI35 TAC1 ZFP36L1 FGL2
SCD METRN TGFB1I1 DOCK1 PALLD SPTSSA SNX1 FMO1 S100A6 CRTAP TAB2 TM6SF1 MAMLD1 TMEM43 CTNND1 TNXA MAOB TGIF2 GLA ETV1 LAMP2 ZMPSTE24 MXRA8 PLEKHA4 BIRC3
P2RY14 TGFBR2 TSPO PTPN13 SMARCA2 FRYL PLPP1 EHD4 NDP ID2 SLCO1C1 ELAVL1 RAB7A PYGL GLT8D2 DDR2 CALHM2 FCGR2C TCFL5 CELF2 PER2 C1GALT1C1 PPP1R15A IFITM2 CRIM1
ZNF106 A2M SFRP4 FBN2 KCTD9 ROCK2 KCTD12 FZD7 TRIM38 MEGF9 REXO2 CLIC4 PHF10 SPRY2 GBP3 EPHA3 PRKD1 ITPRID2 ORAI3 MS4A6A CYB5R1 NMRK1 TNFRSF1A GORASP1 TNS2
ADGRL4 TGIF1 ADAP2 PFKFB3 F3 SLC2A10 RECK SH3BGR RARB LITAF CTDSP1 TRPS1 SERTAD2 SERPINA3 PLAT ZMYM6 SELENOT FZD6 TRIM8 LDLR UTS2 SASH1 PLSCR1 DAP RCAN1
ARFIP1 ANXA1 CRYAB RAB29 CFI ABCA1 PIK3R4 GYG1 SPRED2 ABCG2 KIF13B UBE2A EFHD1 AHNAK SSPN C1RL IQGAP2 SOX13 TJP1 CYB5R2 ATOSB THBD NOTCH1 CTSC SPRY1
CASP1 ACTN4 CLU GPX3 ITGB8 COQ10B GAREM1 SGMS1 FAS TMED5 SRPX2 CAPN6 MX2 GBP2 CDH1 SERPING1 ZBTB1 DSE STAT6 PPA2 SEL1L PLOD3 OAT ANXA7 PRELP
TMEM140 AXL MTFR1 ATP6AP2 EFR3A EGFR ERAP1 SNAP23 DAB2 SPARC TGFBR3 FYCO1 TGFBI ADAMTS8 ARHGAP19 ANXA3 CASP7 NEDD9 MPC1 VCL FN1 S100A10 ST6GALNAC2 IKBKB PDGFRA
TBC1D15 IGF1 SCRG1 FNDC3B PON2 EEIG1 RBPMS SEC24B SNX13 FTH1 CHST3 ALDH1A1 RNASE4 ADCYAP1 LMO4 CBR1 RAB13 PPT2 ADH1A HADHB HMG20B PARL TRIP6 TNFAIP6 BCL2L2
MYDGF RHBDF1 MCFD2 ZNF274 SHFL OMD RELN BCHE SYNPO TFPI2 MID1 FRMD4B ABHD3 TULP3 FBXL4 MRPS28 FBLN2 HLA-DRA ACACB F8 FZD2 PAMR1 SPARCL1 ADGRG6 CYFIP1
HBEGF EGR2 SORBS1 FBN1 PHF11 WFDC1 CCND2 NIBAN1 BLVRB POLI TFPI SPART CD63 PLS3 SH3BGRL MFAP3L KAT2B LPL PDE8A SEMA3C DPYD TMEM168 XPOT LASP1 HIGD1A
MAF ARL4A ITGA6 CD302 PTPRE CPQ LGR4 EFCAB14 RNASE6 CNN3 TCF7L1 PSME1 CASP5 GPR137B RAB21 GPC3 PTX3 TPP1 CTSA SAV1 SLC30A1 PPP2R5A HEPH TNFRSF10B FLRT2
ERBB3 AP1S2 PLTP PKD2 RASL12 IQGAP1 COPB2 SCN7A CD14 PTER ANXA2P2 KIF16B NID1 PLAAT3 TNFRSF10D EMC2 CEBPD CAT NR3C1 LTBP1 LRP10 SGPP1 ADD3 ALDH6A1 UXS1
SWAP70 ITIH5 SDHD GRB14 BPGM COL15A1 SYNGR1 DNTTIP2 PLA2G4A CREM AMOTL2 FUT8 ANXA4 LIMA1 RPS6KA3 TUBB6 VGLL3 CNPY2 MEOX2 SYDE1 SERPINB1 GATM GPC4 TNFRSF10C NRXN3
FABP7 TMEM109 IFNGR2 HLA-DMA CAB39L ITGB4 TNS3 SRPRA ECD P4HA2 ABCD3 NDRG1 COBL USP6NL STAB1 MIA PLEKHF2 SELP DYNLT3 LUM PDZD2 PRNP TSPAN8 CEP112 CD86
ITGAV CSF1R DCN SOS2 ENDOD1 ABCA8 PDZRN3 SCP2 NQO2 ECHDC2 BHLHE40 C2CD2 EFS LGALS1 FAM114A1 SPHK1 CLN5 TANK EVC ZEB2 FSTL3 P4HA1 CAP1 TCIM GALNT10
PKNOX2 AKR1C4 MATN2 FCER1A BHLHE41 NR1H3 FCGR2A DUSP22 RASSF2 CAPN3 STARD13 ITM2B PER1 LRIG1 TPD52L1 CSRP1 TMEM135 NTRK2 SBSPON PYHIN1 ARHGAP15 EXOSC10 CAPN2 GRAMD2B NCK1
ECM2 RGS1 DDX60 DUSP6 MBD2 UBA3 PCSK5 EMP3 BACH1 TNS1 NR3C2 TMEM158 CALCOCO2 FEZ1 MNDA ISLR LGALS3 NAP1L2 HLF HIF1A RPS27L ITPR2 ADCY3 ADGRA2 PLOD1
WIPF1 ELF1 SAR1B F13A1 NR2F2 GNG12 COL5A3 CHL1 GAS2L1 LAMA2 PLK2 RXRG NAGA FSTL1 EMC7 AKR1C2 RARRES2 CCR1 OSR2 ARHGEF26 LPAR1 DPY19L1 SNCG ARL1 TMOD2
ECM1 CNBP MYOT RHOG PIEZO1 CRISPLD2 TMED9 FMO3 TPCN1 FAM13A PPARD CTDSP2 CRH TMX1 MBNL1 RAI14 THBS4 CTSO STX7 ERBIN CETN2 TSLIG3A DPY19L4 PXDC1 RNF13
RAB20 FMO2 RHBDF2 GAS7 FPR1 TLN1 PLPBP MX1 EDNRB SEC23A KLF9 MT1X STXBP3 CAVIN3 OGN NCAM1 CEBPB IL13RA1 WLS NBN TRAM2 NACC2 MEF2A FOXO1 PLXNB3
ARHGEF6 DENND2B KCNMB4 IFI44L CDC42EP1 PTCH1 SERPINB6 ARHGAP6 WWTR1 HOXB7 C3 CFHR2 RAB9A ASPH ZNF706 TNXB MAP4 RAB32 ACAP2 NAMPT KANK2 SP100 MAN1A1 AHR MET
NFIB PDE4D NDUFAF3 WIPI1 BAMBI DAG1 GSN IGFBP6 BDH2 FGF1 SAT1 PARP4 SMTN COMMD8 CDH19 CCPG1 PLLP SPTLC1 SFRP5 MAL SRPX TNFRSF10A PLCE1 BCAR3 HSPA12A
IFI27L2 CD99 ADH1C RUNX1 UFL1 CMTM6 APBB2 TCEAL9 TMEM165 TCTN3 CCDC28A EMP2 SAMHD1 PLPP3 SPON2 SP110 DRAM1 TMED10 USP25 PER3 ZCCHC24 DIAPH2 PRSS23 CNP NRXN1
KXD1 ARHGEF12 FBLN5 LARGE1 EFEMP2 ARHGAP12 LGI1 EHD2 IFNGR1 SDCBP LTBP4 TFE3 OLFML3 ABCA6 DKK3 TUT7 PTGS1 FA2H JRKL KLF6 PLSCR4 ANXA2 MOSPD2 SOX9 JAM2
TRIP10 SLCO2B1 ADH1B ETF1 NEK7 HEXB DNASE1L1 WARS1 AGA IFIT1 XAF1 NOC3L SOX10 PLXND1 CYP1B1 GLT8D1 IFI27 PDGFC COL9A3 HS2ST1 ACVR1 PLP1 APOL1 NFE2L2 CRYL1
NLGN4X NDRG2 CBX7 TPBG LRRC17 CSF1 HERC6 MVP LAMC1 LAT2 MPZ LGALS3BP ALDH1A3 GCA LIMCH1 RHOQ PLP2 CRYBG3 NMI CTNNAL1 CD59 EVI5 ATP11B TSPAN6 KANK1
TMBIM1 CRLF1 AKTIP GALNT2 IFIH1 FAM120A ITSN1 TVP23C-CDRT4 LAMB1 TENT5A CLEC7A DEPTOR ERBB2 IL33 MAN2A2 ERLIN1 CYBRD1 GBE1 KDELR3 NR4A2 ZNF267 TVP23C MS4A6E RNF130 SGCE
RNASE1 S100A11 FXYD1 SLC15A3 PMP2 CXCL12 ACOT13 EPB41L2 STON1 CHPT1 ITPR1 NDEL1 FST TJP2 CTDSPL FERMT2 VSIG4 EGR3 ANXA11 ADAM9 SELENOP IFI44 FGF2 NUMB TMEM267
PPP1R12B FLNB FZD1 ACOT9 SEMA5A RXRA GPM6B KYAT3 HSDL2 CFHR1 LPAR6 NR2F1 HACD2 EPS8 AKR1C3 RDX PTPRZ1 DIMT1 ALAD ADIPOR2 FZD4 AHCYL1 TOR1AIP1 SUCLG2 UGDH
ALG13 MAN2A1 SDC4 THBS2 BACE2 NOTCH2 STK3 TNFRSF12A MTR LAMB2 STOM COLEC12 GMFB PDGFRL COL14A1 KCNS3 RHOC PCSK1 ADAMTS5 MOXD1 SQSTM1 FCGR2B AFF1 IDH3A GBP1
PROS1 APOD GSTK1 ID4 HSPB2 SAMD4A HGF TRAM1 LMTK1 LUZP1 ATP1A2 MEF2C VIM APOL2 VIP MT2A ID3 MOCS2 SERPINI1 CD164 ARF6 SLC33A1 BNC2 FAM107A TVP23B
BDKRB2 RREB1 TACC1 IL15 RGL1 NCOR2 WNT5A S100B INSIG1 AAMDC CALCA ARPC1B PPT1 SNX5 IFI27L1 CX3CR1 SNCA FEM1C AQP1 CIB1 STON1-GTF2A1L CASP4 LEPR ADK DUSP3
AP3S1 WWP1 GALC OSTM1 ADAM28 PLEKHB1 IL1RAP IGFBP4 IFITM3 ROCK1 GOLPH3 ADI1 SLC39A1 CD81 ICMT COL6A2 SEMA3B ITGA7 BET1 MAP3K4 YBX3 TFAP2A LY96 PTEN MBP
CFH CSGALNACT2 AVPI1 PIGK ITGAM LHFPL6 FAM111A C1S PKP4 EIF2AK3 NPC2 CMPK1 GULP1 MCTP1 NRN1 DNMBP RRBP1 OSBPL1A CAST LPP ASS1 NID2 COMT S100A4 SERPINF1
ZNF217 NEU1 SPTBN1 CD2AP ALOX5 MYOF ANGPTL7 SLK ACO1 RAB31 ADAM23 ANXA5 ITPR3 ERLIN2 DHX32 TMEM70 GLI3 ELOVL5 ZDHHC7 LAMTOR3 RAP1A RB1 INF2 TOB1 CGA
SPATA6 DDIT4 IFIT1B DISC1 DAAM2 SYPL1 C5AR1 CORO2B DMD TLE1 RRAS CUL4A TMEM39A MORC4 NLGN4Y PAQR6 KLHL21 ATP10D TLR2 NRIP1 OLFML2B CAVIN1 ZFYVE21 MTARC2 ZNF536
CHRDL1 MSR1 QKI DHRS3 ISCU ARHGEF10 MDFIC VAMP5 CHMP2B PDE4A SOWAHC ALG6 C3AR1 ACP6 MCAM CREB3L2 BLOC1S1 EZR AKR1C1 MAN2B2 STRN3 NGFR FAM162A
